MP_ABSENT_LOWER_INCISORS
Mus musculus, MSigDB 2026.2.Mm, Mammalian Phenotype Ontology

missing the lower pair of long teeth that are the most anterior and prominent in the jaw

Exact source: MP:0004791

Members (8):
- Fst (follistatin)
- Gli2 (GLI-Kruppel family member GLI2)
- Satb2 (special AT-rich sequence binding protein 2)
- Inhba (inhibin beta-A)
- Nfic (nuclear factor I/C)
- Lef1 (lymphoid enhancer binding factor 1)
- Msx1 (msh homeobox 1)
- Pax9 (paired box 9)
